tetralogy of Fallot
Rattus norvegicus, Alliance of Genome Resources disease annotations

A combination of congenital heart defects consisting of four key features including VENTRICULAR SEPTAL DEFECTS; PULMONARY STENOSIS; RIGHT VENTRICULAR HYPERTROPHY; and a dextro-positioned AORTA. In this condition, blood from both ventricles (oxygen-rich and oxygen-poor) is pumped into the body often causing CYANOSIS.

Identifier: DOID:6419
Synonyms: Fallot's tetralogy; Fallot tetralogy; TOF; Ventricular septal defect with pulmonary stenosis or atresia, dextraposition of aorta, and hypertrophy of right ventricle
Parent terms: is a ventricular septal defect; is a pulmonary valve stenosis; is a Right Ventricular Hypertrophy; is a Overriding Aorta
Evidence codes: IEA electronic annotation

Associated genes (27):
- Bmp10 (bone morphogenetic protein 10): implicated via orthology, IEA based on Bmp10 (Mmu)
- Cfc1 (cryptic, EGF-CFC family member 1): implicated via orthology, IEA based on CFC1B (Hsa)
- Cited2 (Cbp/p300 interacting transactivator with ED-rich tail 2): implicated via orthology, IEA based on Cited2 (Mmu)
- Dnah5 (dynein, axonemal, heavy chain 5): implicated via orthology, IEA based on Dnah5 (Mmu)
- Fgf8 (fibroblast growth factor 8): implicated via orthology, IEA based on Fgf8 (Mmu)
- Flt4 (Fms related receptor tyrosine kinase 4): implicated via orthology, IEA based on FLT4 (Hsa)
- Gata4 (GATA binding protein 4): implicated via orthology, IEA based on GATA4 (Hsa)
- Gata5 (GATA binding protein 5): implicated via orthology, IEA based on GATA5 (Hsa)
- Gata6 (GATA binding protein 6): implicated via orthology, IEA based on GATA6 (Hsa)
- Gja1 (gap junction protein, alpha 1): marker via orthology, IEA based on GJA1 (Hsa)
- Gja5 (gap junction protein, alpha 5): implicated via orthology, IEA based on GJA5 (Hsa), Gja5 (Mmu)
- Hey2 (hes-related family bHLH transcription factor with YRPW motif 2): implicated via orthology, IEA based on Hey2 (Mmu)
- Hira (histone cell cycle regulator): marker via orthology, IEA based on HIRA (Hsa)
- Invs (inversin): implicated via orthology, IEA based on Invs (Mmu)
- Jag1 (jagged canonical Notch ligand 1): implicated via orthology, IEA based on JAG1 (Hsa)
- Mks1 (MKS transition zone complex subunit 1): implicated via orthology, IEA based on Mks1 (Mmu)
- Mthfd1 (methylenetetrahydrofolate dehydrogenase, cyclohydrolase and formyltetrahydrofolate synthetase 1): implicated via orthology, IEA based on MTHFD1 (Hsa)
- Mthfr (methylenetetrahydrofolate reductase): implicated via orthology, IEA based on MTHFR (Hsa)
- Nkx2-5 (NK2 homeobox 5): implicated via orthology, IEA based on NKX2-5 (Hsa), Nkx2-5 (Mmu)
- Nrp1 (neuropilin 1): implicated via orthology, IEA based on NRP1 (Hsa)
- Ntf3 (neurotrophin 3): implicated via orthology, IEA based on Ntf3 (Mmu)
- Phc1 (polyhomeotic homolog 1): implicated via orthology, IEA based on Phc1 (Mmu)
- Popdc1 (popeye domain cAMP effector 1): implicated via orthology, IEA based on popdc1 (Dre)
- Ptpn11 (protein tyrosine phosphatase, non-receptor type 11): implicated via orthology, IEA based on PTPN11 (Hsa)
- Tbx1 (T-box transcription factor 1): implicated via orthology, IEA based on TBX1 (Hsa)
- Tbx20 (T-box transcription factor 20): marker via orthology, IEA based on TBX20 (Hsa)
- Zfpm2 (zinc finger protein, multitype 2): implicated via orthology, IEA based on ZFPM2 (Hsa), Zfpm2 (Mmu)
